# dAMP catabolic process

Organism: Sus scrofa
Source: Gene Ontology annotations
Aspect: biological process
Evidence codes: IEA electronic annotation

The chemical reactions and pathways resulting in the breakdown of dAMP, deoxyadenosine monophosphate (2'-deoxyadenosine 5'-phosphate).

Genes annotated directly: involved in, IEA (4):
ADA, NT5C, NT5C1A, XDH

Identifier: GO:0046059
Synonyms: dAMP breakdown; dAMP catabolism; dAMP degradation
Parent terms: is a purine deoxyribonucleotide catabolic process; is a purine deoxyribonucleoside monophosphate catabolic process; is a dAMP metabolic process
